Set: histone methyltransferase activity (H3-K4 specific) (GO:0042800)
Species: Caenorhabditis elegans
Database: WormEnrichr library GO Molecular Function 2018
Set type: genes annotated to a Gene Ontology molecular function

Genes (9):
R05G6.5 set-30 dpy-30 set-2 swd-2.2 ash-2 swd-2.1 set-16 set-27
